# muscle organ development

Organism: Xenopus tropicalis
Source: Gene Ontology annotations
Aspect: biological process
Evidence codes: IBA biological aspect of ancestor; IEA electronic annotation; ISS sequence or structural similarity

The process whose specific outcome is the progression of the muscle over time, from its formation to the mature structure. The muscle is an organ consisting of a tissue made up of various elongated cells that are specialized to contract and thus to produce movement and mechanical work.

Genes annotated directly (3):
- lbx1 (ladybird homeobox 1): acts upstream of or within, ISS
- tbx6 (T-box 6): acts upstream of or within, ISS
- trim72 (tripartite motif containing 72, E3 ubiquitin protein ligase): acts upstream of or within, ISS

Genes annotated directly: acts upstream of or within, IEA (6):
- fhl1 (four and a half LIM domains 1)
- myf5 (myogenic factor 5)
- myf6 (myogenic factor 6)
- myod1 (myogenic differentiation 1)
- myog (myogenin)
- sgcb (sarcoglycan beta)

Genes annotated directly: involved in, IBA (4):
- LOC101730218 (kyphoscoliosis peptidase)
- mkx (mohawk homeobox)
- ky (kyphoscoliosis peptidase)
- LOC101730654 (kyphoscoliosis peptidase)

Further genes annotated to more specific terms (23):
actn1, ctnnd1, dag1, des, dmd.3, fmr1, foxp2, klhl40, megf10, msc, mstn, mstn.2, mybpc3, myl11, mylk2, myorg, popdc1, popdc2, popdc3, selenon, tcap, tcf21, ttn

Identifier: GO:0007517
Parent terms: is a animal organ development; is a muscle structure development
Child terms with annotated genes: branchiomeric skeletal muscle development (1); muscle organ morphogenesis (5); skeletal muscle organ development (22)
